# PMC7764600 F2

Organism: Homo sapiens
Source: Enrichr library PFOCR Pathways 2023
Set type: genes read from a pathway figure of a published paper
Resource: https://pfocr.wikipathways.org/

Genes (10):
- MTOR (mechanistic target of rapamycin kinase)
- EGFR (epidermal growth factor receptor)
- PTEN (phosphatase and tensin homolog)
- ARID1A (AT-rich interaction domain 1A)
- EGF (epidermal growth factor)
- CDKN2A (cyclin dependent kinase inhibitor 2A)
- RCOR2 (REST corepressor 2)
- MET (MET proto-oncogene, receptor tyrosine kinase)
- IL27 (interleukin 27)
- HGF (hepatocyte growth factor)

Study: PMC7764600
